NOREPINEPHRINE
Homo sapiens, Probes & Drugs

Targets (26):
- ADRA1A (adrenoceptor alpha 1A): biochemical pActivity 5.26
- ADRA1B (adrenoceptor alpha 1B): biochemical pActivity 5.12
- ADRA1D (adrenoceptor alpha 1D): biochemical pActivity 5.41
- ADRA2A (adrenoceptor alpha 2A): biochemical pActivity 6.2
- ADRA2B (adrenoceptor alpha 2B): biochemical pActivity 5.41
- ADRA2C (adrenoceptor alpha 2C): biochemical pActivity 6.05
- ADRB1 (adrenoceptor beta 1): biochemical pActivity 5.7
- ADRB2 (adrenoceptor beta 2): agonist; biochemical pActivity 5.4
- ADRB3 (adrenoceptor beta 3): biochemical pActivity 5.37
- BLM (BLM RecQ like helicase): biochemical pActivity 4.45
- DRD1 (dopamine receptor D1): agonist; biochemical pActivity 4.3
- DRD2 (dopamine receptor D2): biochemical pActivity 5.5
- DRD5 (dopamine receptor D5): agonist; biochemical pActivity 4.9
- FBXO3 (F-box protein 3): biochemical pActivity 6.15
- HTR1A (5-hydroxytryptamine receptor 1A): biochemical pActivity 6.26
- HTR5A (5-hydroxytryptamine receptor 5A): biochemical pActivity 6.0
- HTR5BP (5-hydroxytryptamine receptor 5B, pseudogene): biochemical pActivity 6.0
- HTR7 (5-hydroxytryptamine receptor 7): biochemical pActivity 6.02
- KDM4E (lysine demethylase 4E): biochemical pActivity 4.9
- MAPT (microtubule associated protein tau): biochemical pActivity 7.1
- PMP22 (peripheral myelin protein 22): biochemical pActivity 4.07
- POLB (DNA polymerase beta): biochemical pActivity 4.45
- SLC6A3 (solute carrier family 6 member 3): biochemical pActivity 5.04
- SLC6A4 (solute carrier family 6 member 4): biochemical pActivity 6.0
- TAAR1 (trace amine associated receptor 1): cellular pActivity 4.91
- TDP1 (tyrosyl-DNA phosphodiesterase 1): biochemical pActivity 5.6
